ubiquitin-like protein transferase activity (GO:0019787)
Homo sapiens, miEAA, GO Annotations indirect mature

microRNAs (191):
hsa-miR-548e-5p, hsa-miR-6731-5p, hsa-miR-4525, hsa-miR-655-3p, hsa-miR-6727-3p, hsa-miR-98-5p, hsa-miR-7151-3p, hsa-miR-4506, hsa-miR-4725-3p, hsa-miR-8057, hsa-miR-541-5p, hsa-miR-425-5p, hsa-miR-6785-5p, hsa-miR-5584-5p, hsa-miR-1321, hsa-miR-185-5p, hsa-miR-3175, hsa-miR-6828-5p, hsa-miR-3126-5p, hsa-miR-6840-3p, hsa-let-7a-5p, hsa-miR-8055, hsa-miR-107, hsa-miR-485-5p, hsa-miR-760,
hsa-miR-8085, hsa-miR-4644, hsa-miR-1915-3p, hsa-miR-3128, hsa-miR-651-3p, hsa-miR-4668-3p, hsa-let-7f-5p, hsa-miR-3925-3p, hsa-miR-543, hsa-miR-4802-3p, hsa-miR-424-5p, hsa-miR-449b-5p, hsa-miR-4271, hsa-miR-6133, hsa-let-7i-5p, hsa-miR-5009-3p, hsa-let-7g-5p, hsa-miR-548aj-5p, hsa-miR-510-5p, hsa-miR-1249-5p, hsa-let-7e-5p, hsa-miR-548au-3p, hsa-miR-365b-5p, hsa-miR-6892-5p, hsa-miR-149-3p,
hsa-miR-196a-5p, hsa-miR-942-3p, hsa-miR-20a-5p, hsa-miR-365a-5p, hsa-miR-518f-3p, hsa-miR-2276-3p, hsa-miR-15b-5p, hsa-miR-520d-5p, hsa-miR-4500, hsa-miR-195-5p, hsa-miR-155-5p, hsa-miR-4423-3p, hsa-miR-4766-5p, hsa-miR-188-3p, hsa-miR-6812-3p, hsa-miR-6870-5p, hsa-miR-6770-5p, hsa-miR-5588-5p, hsa-miR-4786-3p, hsa-miR-140-5p, hsa-miR-7157-5p, hsa-miR-625-5p, hsa-miR-6077, hsa-miR-6875-5p, hsa-miR-106b-5p,
hsa-miR-518d-3p, hsa-miR-4458, hsa-miR-6764-5p, hsa-miR-5003-3p, hsa-miR-4715-3p, hsa-miR-4267, hsa-miR-6868-5p, hsa-miR-6872-3p, hsa-miR-4438, hsa-miR-19a-3p, hsa-miR-17-5p, hsa-miR-423-5p, hsa-miR-93-5p, hsa-miR-501-5p, hsa-miR-629-5p, hsa-miR-1304-3p, hsa-miR-34c-5p, hsa-miR-580-3p, hsa-miR-324-3p, hsa-let-7c-5p, hsa-miR-1252-5p, hsa-miR-299-5p, hsa-miR-4739, hsa-miR-7111-5p, hsa-miR-92a-3p,
hsa-miR-484, hsa-miR-302c-5p, hsa-miR-129-5p, hsa-miR-6805-3p, hsa-miR-548f-5p, hsa-miR-545-3p, hsa-miR-6796-3p, hsa-miR-4524b-3p, hsa-miR-518b, hsa-miR-6510-5p, hsa-miR-3143, hsa-miR-5010-5p, hsa-miR-214-5p, hsa-miR-4294, hsa-miR-1306-5p, hsa-miR-4803, hsa-miR-524-5p, hsa-miR-548t-3p, hsa-miR-132-5p, hsa-miR-4306, hsa-miR-27b-3p, hsa-miR-4310, hsa-miR-4668-5p, hsa-miR-552-5p, hsa-miR-142-3p,
hsa-miR-19b-3p, hsa-miR-4475, hsa-miR-1273c, hsa-miR-34a-5p, hsa-miR-518a-3p, hsa-miR-4720-5p, hsa-miR-6890-3p, hsa-miR-5698, hsa-miR-615-3p, hsa-miR-1253, hsa-miR-548g-5p, hsa-miR-15a-5p, hsa-miR-4729, hsa-miR-4726-3p, hsa-miR-548aa, hsa-miR-4510, hsa-miR-6129, hsa-miR-6720-3p, hsa-miR-128-3p, hsa-miR-449a, hsa-miR-8052, hsa-miR-27a-3p, hsa-miR-374c-5p, hsa-miR-6822-3p, hsa-miR-6797-5p,
hsa-miR-127-5p, hsa-miR-640, hsa-miR-512-5p, hsa-miR-518c-3p, hsa-let-7d-5p, hsa-miR-1275, hsa-miR-4723-5p, hsa-miR-5691, hsa-miR-4799-3p, hsa-miR-3194-3p, hsa-miR-4756-5p, hsa-miR-6834-5p, hsa-miR-20b-5p, hsa-miR-3199, hsa-miR-4722-3p, hsa-miR-548x-5p, hsa-miR-4763-5p, hsa-miR-548ap-3p, hsa-miR-6883-5p, hsa-miR-4728-5p, hsa-miR-3681-3p, hsa-miR-103a-3p, hsa-miR-497-5p, hsa-miR-4477b, hsa-miR-1206,
hsa-miR-6127, hsa-miR-6869-5p, hsa-miR-6838-5p, hsa-miR-7856-5p, hsa-miR-6776-3p, hsa-miR-766-3p, hsa-miR-4665-5p, hsa-miR-16-5p, hsa-miR-216a-3p, hsa-let-7b-5p, hsa-miR-6130, hsa-miR-583, hsa-miR-6780b-5p, hsa-miR-519d-3p, hsa-miR-10a-5p, hsa-miR-8068
